autosomal dominant nocturnal frontal lobe epilepsy 1
Danio rerio, Alliance of Genome Resources disease annotations

An autosomal dominant nocturnal frontal lobe epilepsy that has material basis in heterozygous mutation in the CHRNA4 gene on chromosome 20q13.

Identifier: DOID:0060682
Synonyms: ENFL1; epilepsy, nocturnal frontal lobe, 1; epilepsy, nocturnal frontal lobe, type 1
Parent terms: is a autosomal dominant nocturnal frontal lobe epilepsy
Evidence codes: IEA electronic annotation

Associated genes (1):
- chrna4b (cholinergic receptor, nicotinic, alpha 4b): implicated via orthology, IEA based on Chrna4 (Mmu); IEA based on CHRNA4 (Hsa)
